double-strand break repair via nonhomologous end joining
Schizosaccharomyces pombe, Gene Ontology annotations

The repair of a double-strand break in DNA in which the two broken ends are rejoined with little or no sequence complementarity. Information at the DNA ends may be lost due to the modification of broken DNA ends. This term covers instances of separate pathways, called classical (or canonical) and alternative nonhomologous end joining (C-NHEJ and A-NHEJ). These in turn may further branch into sub-pathways, but evidence is still unclear.

Identifier: GO:0006303
Synonyms: NHEJ
Parent terms: is a double-strand break repair
Child terms with annotated genes: gap filling involved in double-strand break repair via nonhomologous end joining (1); double-strand break repair via classical nonhomologous end joining (2)
Aspect: biological process
Evidence codes: IBA biological aspect of ancestor; IDA direct assay; IEA electronic annotation; IGI genetic interaction; IMP mutant phenotype; ISO sequence orthology; TAS traceable author statement

Genes annotated directly (13):
- ctp1 (CtIP family endonuclease): involved in, IGI with taz1 PMID:23188080; IMP PMID:23188080
- lig4 (DNA repair ligase Lig4): involved in, IMP PMID:24847916; IBA
- mre11 (Mre11 nuclease): involved in, IMP PMID:10373582; IGI with taz1 PMID:23188080; IMP PMID:23188080; IMP PMID:28292918; 1 more
- nbs1 (Mre11 complex BRCT domain subunit Nbs1): involved in, IGI with taz1 PMID:23188080; IMP PMID:23188080
- pku70 (Ku domain protein Pku70): involved in, IMP PMID:11226171; IEA; IBA
- pku80 (Ku domain protein Pku80): involved in, IMP PMID:12424244; IEA; IBA
- pnk1 (DNA kinase/phosphatase Pnk1): involved in, IBA
- pol4 (DNA polymerase X family): involved in, IDA PMID:25106870; IBA
- pso2 (DNA 5' exonuclease): involved in, IBA
- pst3 (SIN3 family co-repressor, Clr6 and Rpd3L histone deacetylase complex subunit Pst3): involved in, ISO
- rad50 (DNA repair protein Rad50): involved in, IGI with taz1 PMID:23188080; IMP PMID:23188080; IMP PMID:28292918; IEA
- xlf1 (XRCC4-like factor xlf1): involved in, IGI with pku80 PMID:17151234; IEA
- xrc4 (protein Xrc4): involved in, IMP PMID:24847916

Shown not to apply (2):
- tsn1 (translin): involved in, TAS PMID:18062930
- tfx1 (translin family protein): involved in, TAS PMID:18062930

Complexes and other annotated entities (1):
- DNA ligase IV complex: involved in, IMP PMID:24847916
